Organism: Homo sapiens
Source: GenCC gene-disease validity submissions

Genes (1):
- TNXB (tenascin XB): limited (autosomal dominant, Labcorp Genetics (formerly Invitae)) PMID:100116 PMID:178724

Disease: vesicoureteral reflux 8
Identifier: MONDO:0014422
